GO term: ureteric bud invasion
Species: Canis lupus familiaris
Database: Gene Ontology annotations
Description: The process in which the ureteric bud grows along its axis and contributes to the formation of the metanephros.
Identifier: GO:0072092
Parent terms: is a developmental growth involved in morphogenesis; part of ureteric bud elongation; part of metanephric renal vesicle formation
Aspect: biological process
Evidence codes: IBA biological aspect of ancestor

Genes annotated directly (1):
- KIF26B (kinesin family member 26B): involved in, IBA
